Impaired Behavioral Response To Morphine MP:0009757
Mus musculus, Enrichr library MGI Mammalian Phenotype Level 4 2024

Set type: genes associated with a phenotype
Resource: http://www.informatics.jax.org/

Genes (9):
- Cnr1 (cannabinoid receptor 1)
- Drd3 (dopamine receptor D3)
- Oprk1 (opioid receptor, kappa 1)
- Oprl1 (opioid receptor-like 1)
- Oprm1 (opioid receptor, mu 1)
- Plat (plasminogen activator, tissue)
- Ppp1r1b (protein phosphatase 1, regulatory inhibitor subunit 1B)
- Rgs4 (regulator of G-protein signaling 4)
- Tacr1 (tachykinin receptor 1)
